# Beta-ketothiolase deficiency ORPHA:134

Organism: Homo sapiens
Source: Enrichr library Orphanet Augmented 2021
Set type: genes associated with a disease
Resource: http://www.orphadata.org/

Genes (101):
ACADM, ACAT1, ADI1, AFG3L2, AIFM1, ALDH1B1, ARL1, ATP5F1C, ATP5MC3, ATP5PD, ATP5PF, ATP5PO, ATPAF1, BOLA3, CFL2, CISD1, CMBL, COQ3, COQ9, COX11, COX7B, COXFA4, CYCS, DCAF6, DLAT,
DLD, DNAJC19, ECHS1, ECI2, EHHADH, EIF2B3, ETFA, ETFDH, FH, GATB, GCSH, GFM1, GOT1, GOT2, GRHPR, HADH, HADHA, HADHB, HIBADH, HIBCH, HSDL2, IMMT, MDH1, MMAB, MMUT,
MOCS2, MPC2, MRPL19, MRPL3, MRPL35, MRPL40, MRPL46, MRPS15, MRPS22, MRPS28, MRPS33, MRPS35, MTCH2, MTHFD1, MTIF2, MTX2, NADK2, NDUFA5, NDUFA9, NDUFB5, NDUFS1, NDUFS2, NDUFS4, NDUFV2, NIT2,
NUDT6, PCCB, PDHA1, PDHB, PDHX, PEBP1, PHYH, PPA1, PPA2, PRDX3, PXMP2, RIDA, RMDN1, RPF2, SDHA, SDHC, SFXN4, SOD1, SPRYD7, SUCLG1, TCAIM, TIMM17A, TIMM21, UQCRB, UQCRC2,
UQCRQ
